Organism: Homo sapiens
Source: Harmonizome dataset JASPAR Predicted Human Transcription Factor Targets 2025
Set type: transcription factor
Association: target gene-transcription factor associations predicted using known transcription factor binding site motifs
Measurement: association by computational motif search

Genes (2500):
POTEB3, SPATC1L, GTPBP6, TOR1A, H4C15, PCGF3, CHRNE, CT45A8, ASTL, TSPY10, POTEI, TNNI3, CACNG6, CDC42EP5, POFUT2, HRNR, NOTCH2NLB, MTRR, H3C7, NCAPH2, RGS9BP, POTEC, NBPF10, ARPIN-AP3S2, FARP2,
SLC39A13-AS1, SYCP2, DSC3, ALPP, TMEM87B, TNIP2, CT45A7, KCNN4, GRID1, C3, BRD1, H3C13, FLOT2, PPAN-P2RY11, DOP1B, SBF1, FAM168A, KCNJ11, GMEB2, CT45A10, BRD3OS, H2AB2, SNX4, SLC38A2, NUDT16,
ZNF395, GNG7, PRR20E, IGFALS, RPUSD1, CFAP90, MINDY4, KCTD11, LRIG1, NT5DC3, LY75-CD302, RFPL3, PTGER4, DKK3, L1CAM, HSD17B14, ANKRD29, TSEN54, POLK, DEFB119, NPIPA2, ADI1, SLC9A7, ALPG, TVP23A,
PLCXD1, FLII, TMSB15C, MAGEA1, LYNX1, SFTPA2, IQANK1, TNFRSF1A, MDM2, SLPI, YPEL2, CLUL1, CFAP73, CORO1C, CTAG1B, PDCD5, CLCNKA, HMG20B, PLD4, DIPK1B, MMACHC, RELL2, ALDH3B1, USP12, POTEF,
LNX1, KLK6, FSTL1, MC5R, CAVIN1, EXOC3L2, OPN1MW3, PYDC1, TULP1, HOXC8, RUFY4, CFAP97D1, PNMA5, PPIP5K1, POTEG, TTLL6, LDHD, NTAQ1, DBN1, RAMP3, LMAN2L, NANOS1, BAHD1, TTC39B, RAB36,
GDNF, PHPT1, PDCD10, SLC48A1, STN1, TNS1, TRABD, SLC46A2, KARS1, AKAP8L, SPANXA2, CSRNP1, H2BC4, PER1, CPNE2, CLSTN1, BTBD2, SPNS1, PROCA1, NMNAT2, SEMA5A, MIPEP, PROSER3, SRRM5, SH3KBP1,
FAM25G, GBA1, KCNH8, SPIB, KISS1R, SNRPD2, RNASE3, C1D, STON1-GTF2A1L, DLK2, ZFR2, DHX15, ITIH5, PRICKLE1, EPHB6, SLC7A4, SCAI, GAL3ST4, KCNQ1, HBEGF, HMGA1, ALDH1A3, AAMP, MYL10, MUC16,
HSF4, TMEM256, RFPL2, INCA1, GOLGA6L22, MARCHF8, CASKIN2, PROC, STIP1, LFNG, TOM1L2, DRC3, MOGAT3, TMSB15B, TUBA4B, RHOXF2, KLHL30, RAB3B, FAM217B, GPC4, SLC23A1, OLFM1, ANXA8L1, HERC4, EVPLL,
CPNE1, TMEM160, EZH2, AKAP8, VPS18, UNKL, AHNAK2, VSTM1, TMPRSS5, UBA7, ARPC4-TTLL3, IFITM10, ASMT, LAMB3, TEAD2, ACTRT3, LMNB2, SPANXD, ATOX1, NKAIN3, HNRNPF, UBL4A, VPS26C, OR5C1, GPHRA,
MPO, WDR83OS, LGALS7B, WDR81, LRRC45, EHD2, LRRC3, TNIK, CHTF18, NTSR1, TNFRSF25, LPAR2, SHOX, EIF4G2, SLBP, TMEM114, HSPB6, RPLP2, CBARP, BAG1, FXYD6-FXYD2, PSMA7, OLFM2, EBNA1BP2, CHD6,
PRKAA1, NT5C3A, RELT, PRPF31, TFPT, UNC13D, NBPF14, NUP210, CDH15, ASDURF, PNMA6F, DUSP13B, PDPK1, SERPINI1, CAPN8, ANKRD44, TMEM88, GSPT1, SBK1, MRPL41, TSEN34, BGLAP, PNKD, FUT7, CAMKV,
BOLA2B, SERPINB6, PACSIN2, BTG3, ENTPD2, HDAC3, CNKSR3, FOXJ2, CSF2, TMEM120A, SLC44A4, TRPM5, NLRP3, UBE2N, LTB, CEP170B, SLC15A4, ZBED1, DHRSX, DUOXA1, SMIM44, CDH17, CD209, NTN3, RFX8,
NKAIN1, DOCK11, KNDC1, WNT10A, MMP28, MTMR12, ENDOU, MMEL1, PLEKHG1, CRY2, TENM2, GOLGA6L25, KRT3, ADAMTS20, UBE2L5, BCL2L2-PABPN1, DEFB116, STK32A, NELL1, UCKL1, ALAS1, NPAS2, ZNF787, ITM2C, TSSK2,
CPTP, INTS11, TAF9, AK6, RAP1GAP, ZNF333, ADGRE3, ZBTB18, CGB3, DOK2, SYSRN, ITGAE, MYEOV, CGB8, ZNF557, MBD3L3, GAS2L1, POTEB, SELENOP, SLC26A11, LIMS2, PPIL6, STK10, GPC1, DNAJC8,
JAKMIP2, HACD2, SAT2, KYAT1, KNCN, TCF7L2, HYCC1, KCNQ2, GPIHBP1, ATAT1, VAX2, GPRIN2, OCEL1, ELFN2, RBM12B, RBM12, MTFR2, MYOCD, MAG, GAL3ST3, GALNT18, DPEP3, LMF2, PTPRJ, GANC,
RPS27L, TCFL5, WDR6, TJP2, DUSP29, METTL8, RHCG, UPK2, SACK1E, HSPB1, MVP, ZFAT, EPX, MT1M, ZNF784, GPR78, REEP3, TBCD, TESK1, DIAPH3, SEMA7A, CEP295NL, STAC3, TNFSF4, RTKN,
MTSS1, COL11A1, CBFA2T3, NUFIP2, ZDHHC24, PDZD2, MAGEA9B, CIB3, ARFGAP2, FAM236C, SPANXN3, SFR1, ELOF1, ANKRD35, MBNL3, KRTAP10-4, DDAH2, STX5, SLURP1, LYNX1-SLURP2, PLD6, SNRPD3, GUCD1, TMEM235, SDR39U1,
CCDC71, RNF224, KRTAP10-11, KCTD19, LRRC36, SPANXA1, ANKRD52, SBK2, CD8B2, CTNNAL1, ISCA2, USP35, KCTD21, HIPK1, ANKRD36C, REPS1, SNAP29, TXLNA, MOV10L1, BAZ1B, NLGN2, ARHGAP40, ACAA1, EEF1D, MYRF,
SQLE, FAM78B, AP1AR, GLS2, SCLY, JMJD1C, AK1, CSNK1E, JADE3, TMEM131, COL4A4, CRYGN, CACNB1, ADGRB1, KANK2, LGALS9C, DOK7, SLCO6A1, CPA1, PTK6, ISYNA1, CPSF3, RAB25, LLGL1, RABEPK,
SLC4A1, ATRX, BICD2, SELENOS, PHETA2, BEAN1, TMEM239, LGALS12, AXIN1, IFT25, TEKTL1, UCK1, COPRS, GPR173, DRAM1, BTG1, SPMIP1, TSEN2, CBLN1, MOCOS, MYBPH, CA7, SPRED3, GGN, FNDC5,
SRARP, IGSF3, LPAR1, SBDS, EPS8L1, CIDEC, FBL, ANKRD34B, TSPAN5, SYT10, SPATA2L, TP53, ZSCAN5B, GRIFIN, RCAN2, SLC6A20, ZNF772, RRAD, ACOT7, CORO6, ANXA6, SATB1, PDZD4, MFSD12, SNAI1,
ERO1A, SH3GLB2, S100A8, PRPF8, RNF112, PRSS12, GNPDA1, CEMP1, TPM2, SKIDA1, PDE4C, FOXN2, NEIL2, OTOS, COL11A2, USP49, EML5, CSNK2A2, SH3BP1, GALT, PTGES2, CYBA, SMOX, TUBB4B, LRRC3C,
SLC30A1, PAH, ATXN3, KRT78, RHOA, GPANK1, FCN3, TNS3, STAT3, CT45A5, MRLN, GID8, MEMO1, DPCD, RHBDF2, MAB21L4, TNRC6B, PLCD1, RHOV, PPP3CA, TEKTIP1, MMAB, PDIA3, WASHC2A, NIPSNAP1,
NR0B1, GPR31, SEPSECS, LRFN4, CTAG2, C1QTNF6, EIF4EBP1, AKAP10, ENTPD8, ZNF513, RAPSN, DAZ3, DAZ1, STK4, MMP1, SLC4A2, ANKRD18B, IL1RN, SH2D3C, PKLR, MYADML2, EVPL, SEC14L3, TMEM74B, CYP4F12,
TSPY8, TSPY4, TSPY9, TMEM18, GEMIN7, FBXL8, INF2, WIPI1, FBLN1, LURAP1, TLX3, ITLN2, CHRNB4, SSU72, RGL4, RCHY1, CST4, GAST, PDE4A, ZNF692, ECE1, DLC1, HIBADH, TIFAB, CACNA1G,
SAP130, CRIP2, MYF5, SLC25A6, RBM39, SH3TC2, S1PR3, S100A6, CRACR2B, KLF3, CRHR2, LZTS2, GPR132, THOC3, SRL, CLEC9A, CXCR1, RASSF7, MOGAT1, AFAP1L2, LCP2, ARF1, FDXR, ERLN, RNF122,
GJB3, COIL, SIRT7, TPBGL, AP3B1, SLC39A5, HDAC10, PCSK1N, LUC7L, RAD21, B4GALT2, SIGLEC8, EXOC5, AP5M1, SERINC5, CALY, SUPT3H, PRSS36, CYBC1, SMIM29, GPR3, UNC5CL, RAPH1, CFAP44, LPCAT4,
SLC34A3, SMARCD2, ITSN2, GOLGA8B, ZNF850, CSNK1D, DDTL, INAFM2, POLR1D, PIGS, S1PR5, SSMEM1, RBM4B, APBB3, SLC35A4, RNASEH1, BMF, LDB2, PTPRN, MAPKAPK3, KLHDC3, NOL12, GSTM3, POU3F1, HBA2,
SPATA25, RHBG, SPDEF, PIK3R2, SLC6A2, ZWILCH, CEP89, FAAP24, NANOG, GPR139, GNRH2, USP8, UGT8, AP4B1, CFAP77, CRYZ, TYW3, RBM14-RBM4, TAL1, LIN7B, COPS3, POLR1G, VSTM5, GTPBP3, ANO8,
ACTN3, EPHB2, HOXB1, ULK1, CISH, KLHL26, LHFPL6, PLIN3, NFE2L1, KLRD1, SDR9C7, RPTN, HSPBP1, LENEP, ID2, CEND1, SPTBN5, ASCL2, RUNX1T1, DCAF4, DACT3, MPZ, RNF141, IL1R1, NOTCH1,
RTN4, SCML2, TRNAU1AP, LCN6, FREY1, DIO3, NRN1L, ZDHHC11B, PEAK1, FAXC, VPS26B, ZMYND10, NAPRT, PIKFYVE, TMEM204, PARS2, ANKRD36B, KIF5A, NPIPA8, CCT6A, PSPH, STEAP1B, ETHE1, PBRM1, RILPL2,
SHE, CAB39L, FGFR3, PSMB11, NHERF2, LRIF1, CDC42BPB, PTPMT1, INPP4B, SAMD5, ZSCAN18, RET, GRIP2, KATNBL1, AASS, RNASEH2A, WIPF1, LPAR3, DYRK1B, LRFN1, CERS6, TXNL4A, ADIG, TMEM268, CLEC18A,
PSMG2, SPIRE1, NIBAN2, MEIOSIN, MYL3, ABHD12, KDSR-DT, RIPOR1, TCIRG1, LCN8, WDR55, METTL17, SMIM10L2B, TNFRSF4, UBE2K, PGM3, KRT79, CEP43, ZFP57, ZBTB16, GLUL, NID2, PLA2G3, ECSCR, IRAK4,
PUS7L, B4GALNT4, XPO4, PRR35, COL4A3, TYSND1, FHOD1, GLIS1, NDC1, ABHD14A, RBSN, WASHC2C, KLC4, UFSP1, PKD1, HSD3B7, MTDH, CLCF1, FBXO36, PLCB2, ACTR1A, TREH, TRMT61A, ATP10A, CCDC102A,
GPR155, POLR2E, CCDC78, PVALB, MAP4, PCBP3, STXBP1, TBX1, ST20-MTHFS, MICALL2, FAAP100, SPDYE8, BCL2L12, LRIG3, PRH2, PRAMEF6, TBC1D16, SERPINA2, COLEC12, TBC1D10A, ZHX1, MFGE8, MMS22L, NICN1, CYRIA,
PRR36, BTBD7, TMEM265, PPP1R9B, PADI4, LRRC42, ZGPAT, HSF1, TARP, VPS72, BOC, BNIP2, CRAT, DDB2, NUP88, SGK3, RTP4, CCNA2, EGLN3, SIX6, ZBTB22, FAM9A, GTF2F1, ZNF594, PARL,
TLCD3A, RAB35, RCC1L, GJC2, C1QTNF1, TMEM129, RPL10A, BTBD17, HCFC1R1, DPP7, GPS2, NDUFA2, TRPV6, HDAC7, MYL9, SRMS, ZNF148, COL2A1, DNMT3L, FAM13C, ARTN, CIDEA, OST4, MAP4K5, TOX4,
PHGDH, RNF126, SLC35G4, AMER1, KCNH2, ITGB1BP1, TAF5L, AQP7, PITPNM1, LETM1, ELF2, FRMPD1, SESN1, CEP57L1, QPCTL, MAD1L1, RAB2B, CENPC, QPRT, EML2, SLC7A2, MYLK3, TDRKH, ATXN1, RCCD1,
MEGF6, NCDN, PJA2, ZNF91, AKR1B1, CARD9, CHIT1, ATP5PD, ACOT2, SEPTIN11, PPIL4, CHST6, VASN, CCNI, ATF7, NDUFC2-KCTD14, RAN, H2AC11, SLC22A25, HECTD1, DCSTAMP, CD38, ALKBH2, CPSF4, KRABD5,
TRIM62, SIGMAR1, NLRP2B, TPPP, NBPF20, NBPF15, MAPK12, ABHD18, FGF4, SPAG5, MSANTD5, PCSK4, REEP6, TMEM59L, CRLF1, APCDD1L, RALY, ZFAND4, PRXL2B, ATOSB, LCN1, SNX14, TMEM170A, TLN1, P3R3URF,
LNCEGFL7OS, PRX, AQP2, HDAC11, RAB43, CLSPN, WFDC5, HACL2, MYZAP, NONO, ACE, TUBB3, PAPLN, PLEKHF1, SERF2, PRPH2, GNL2, TMEM237, SLC41A2, ADAM15, KCNA7, KIAA0319L, CHST9, ANKRD13D, RBM47,
SPDYE16, PLA2R1, COL1A2, BRSK1, FMR1, PAXX, LYPD2, WDR90, ELAVL3, NPY4R2, TMED1, MDH2, CENPT, RHBDL1, TERT, CRYBB1, TOP1MT, PKP3, SHB, DMBX1, FUT1, FGF21, FZD9, SLC25A22, CYP2F1,
TUBA1B, SPDYE2B, SPDYE1, SPDYE2, H2AZ1, PARP16, MATN1, CYREN, GOLGA6L4, BLTP3B, HLA-C, SETX, SPATA12, PLA2G4F, THAP7, CBX1, SSC5D, NOL8, SLC25A23, NCBP2AS2, GAPDH, EDN3, HMX3, BEST4, SEMA3B,
ERVMER34-1, PLSCR1, DAPK3, CUTA, ASPDH, JOSD2, DTX2, ATG2A, PTX4, NCKAP5L, SECTM1, NSD3, PPP2R5B, ACVR2B, PRIMA1, ENTPD6, FAM90A24, NACAD, VAMP2, KPNA1, IFNAR2, RIMBP3B, LAMC1, LINGO1, TBX21,
TDRP, RBMY1D, MYO18A, DNM1, TP73, TPSG1, FUOM, TAPBP, PDE6B, KCNB1, MAPK11, ZSCAN10, MLXIPL, ZFPM1, ZMYND19, RNF114, PLEC, LDB3, ZDHHC14, APOC2, UPK3B, TKFC, HR, KDM5B, SLC7A3,
ADD1, EGFLAM, NALCN, CLDN9, IZUMO2, USP36, ZNF267, GPS1, COX6B2, TNFRSF6B, ZNF367, SLC29A1, SHISA6, EEF2K, SULT4A1, MCHR1, CHMP4B, DDX18, SMIM22, SEPTIN12, SEL1L, RAX2, PGLS, MUCL3, TEX10,
BRAF, ZNF687, ACTN1, SCARF1, COPB1, CCDC8, MYO1F, MTNAP1, CDHR1, TMEM40, CST1, TDRD5, SOBP, TIMD4, CA13, RBIS, ACKR5, NID1, SYT14, CCNB2, RNF225, RSPO3, LSM5, AVL9, S100A14,
N4BP1, R3HDML, SPINT4, ATP8B1, TNNI2, SLC22A3, SORD, FYB2, CNIH2, SLC24A1, ATAD2, AMER2, BSND, E2F1, TIMP2, SLC38A8, EIF3G, POC5, CAMSAP3, PRDM4, POU5F1, CCDC188, IER3IP1, KRTAP9-4, PRSS54,
GINS3, M1AP, H3-4, DDIAS, FAM236B, COPB2, FILIP1L, APEH, TUFT1, RHOC, SELENOW, FBN1, ENO4, MON2, SDHB, ZSCAN29, ZNF33B, FZD1, CMTM8, ADGRG2, SLC10A6, IFT172, PDLIM7, PGF, TPTE2,
CCDC137, FGF17, HLTF, PRDM10, AMH, BCL9L, CRIPTO3, TRIM63, CCDC32, FAM219A, WDR11, TMEM86B, KRABD4, CES1, SIGLEC6, MAP3K6, SERPINA9, GABARAPL1, TUBA3E, MAP3K9, DUSP18, RECQL5, EVI5L, ACTR6, WT1,
PLIN4, TIAL1, CACFD1, ZNF44, ZNRF4, MMGT1, ZNF83, ZNF337, SLC25A37, ZNF138, VPS37B, ARHGAP9, SLC35C1, COX6C, CST5, SP5, TBC1D5, NIPSNAP3B, PPP2R2A, CYP4F11, PTPN3, PALM2AKAP2, RNF223, PSORS1C2, ATP5PB,
ARHGAP6, CYP51A1, PALM, TMEM182, SLC67A2, SPON2, SHCBP1L, GLT8D1, POLD2, LAMA5, NTNG2, GYPC, HOOK3, KLHL21, CYP4F3, MPDU1, AHCTF1, GPR34, PLXNB3, PCYT2, CEP95, ZP4, SMNDC1, TP53INP1, RC3H2,
SLC6A1, PSMG3, PSMD3, GJB4, ARF3, SMIM12, P2RY4, SEPTIN6, TADA1, ELOVL6, RCAN1, GTPBP4, CA5A, LONRF3, BSDC1, FBXO47, HBA1, ACER3, HOXD4, FTCD, MFNG, GNAT1, C8G, FBXW5, LEO1,
CSMD3, SEPTIN3, TUBB, CALML6, TTYH3, OXER1, NMNAT3, MMP16, PDIA4, CHRNA2, NCOA6, THOP1, PRRG1, ZNF652, TEX2, UBD, MXD3, IRF1, MAK16, SCN4B, POU2AF1, RGS20, TTC28, ST8SIA6, FBXL15,
HGS, HRH3, RAB33B, TTLL7, COQ2, RBM44, SPNS2, NLK, SLC22A31, H2BC17, SLC6A12, PLEKHA7, ANP32E, AK7, KRT17, SLC2A4, SLC5A4, MICAL3, SYMPK, SCO2, SDF4, KDELR2, TMEM165, NICOL1, SLC24A4,
SFTPD, ETNK1, ACTL10, B3GNT7, NENF, GARIN1A, DDOST, TRAF4, RBFA, TERF2IP, GRB2, CARS1, TEAD4, POLGARF, CHD4, DUS4L-BCAP29, TCEAL5, SCYL3, RANGRF, IQCN, LAMTOR2, UCN2, IER2, STX10, INSM1,
TDRD10, RSF1, QKI, DNPH1, ANAPC16, SMIM5, RSPH6A, ATP2C2, EFEMP1, RAG1, SLC2A10, PMEPA1, SLC35E1, RFWD3, OPN1SW, IWS1, PPP1R13L, EFCAB11, BNC2, N4BP2L1, MBIP, RPL39, NDUFAF6, NRBP2, CPSF7,
SDHAF2, CCDC186, PPY, TMED7-TICAM2, THAP6, FSBP, SLC35H1, IFT27, GNG13, DKKL1, NPAS3, TRPM1, DNAH8, NPHP4, WNK3, CCR7, ARHGAP19, CASTOR2, ADAM11, ESRRA, TRAPPC14, CSPG4, CPXCR1, PLEKHD1, C1QTNF5,
ZNF654, MOXD1, TMEM53, ARMH1, CASC3, KPNA5, CCDC158, MYO9B, HAUS8, STOX2, APOF, PRAMEF4, CHCHD1, PLOD1, MAP4K2, CISD3, SLC25A1, INSYN1, FOXP4, NOB1, ACY3, CLEC3B, PI4KA, SH3RF1, SLC25A15,
TMUB1, TMT1B, SLFNL1, YWHAG, CMTM2, ST3GAL1, NAA16, HOMER1, NRROS, PIGX, CD244, SLAIN2, SARM1, OSBPL11, DALRD3, MT1H, DOK4, SLC15A3, KRT84, ARHGEF19, TOMM40, UCMA, KCNE3, FAM90A26, PIP5K1B,
DAB2IP, SMYD5, LAP3, PI4KB, DRGX, HPS1, SELENOF, TPT1, PANK3, BOP1, SNAPC3, ENDOD1, ZNF486, ZC3H12C, SLC5A5, RPL15, KAT8, TTC7B, PLCXD3, DYNLT2B, CIMAP1B, YTHDC1, SERPINA1, SLC4A10, NAA80,
ANKRD33, IZUMO1, IRGC, CHMP5, LIN9, CTXN1, SYCP3, PPP4C, NDUFAB1, MRPL53, RPS19BP1, CCDC85A, UBE2J2, INHBA, ZNF681, TMEM200B, IL2RG, CFAP20, SLC49A3, SACM1L, DCX, ADAM9, TM2D2, MAPK7, SH3BP5L,
MYORG, CD82, TMEM161A, OR2AT4, TEAD3, ST3GAL2, FOXI1, SLC51A, ZDHHC19, SNCG, MSANTD3-TMEFF1, H1-8, ZNF117, ERV3-1, IRS1, RLIM, HNRNPA1L2, WAPL, HAPLN3, PTCD2, LAD1, CCT8L2, SELENOO, NEFH, SKIC8,
LONP1, DHH, PTBP3, PHACTR2, IGF2, NELFE, SKIC2, CSNK1G1, SLC23A3, SSH3, GP9, TEX54, HOXA10, HOXA10-HOXA9, CLDND2, RARG, ADAMTS17, SLC25A32, ODF2L, NBPF11, IL4R, ARHGAP8, INO80, ASL, RNASE8,
RASEF, SPANXN5, TFAP2A, ALG12, CRELD2, TAF7, ATP8A2, CTSW, CPSF2, LBX1, TNNI1, SH3TC1, CACTIN, NECTIN4, WBP2NL, DNPEP, HAUS6, AGAP5, ANKFY1, TAMALIN, KIF21B, PCMT1, XAF1, HSPA1A, HSPA1L,
DEDD2, BABAM1, GATD3, THSD7A, SZT2, MED8, POLR1B, USPL1, FOXI3, TKT, ECHDC2, PRKCA, CD276, GRAP, SRPRA, LINGO2, IFRD2, NXPH4, DCUN1D5, KAZALD1, MCM7, CRLF3, ZNF660, TINAGL1, SFT2D2,
SPACDR, PRR23E, PKNOX2, CHML, SDK2, ZNHIT6, LGALS1, DERL2, HOOK1, PIGL, CFAP206, SLA2, CERS1, GON7, GJB6, LMTK3, TUBB8, PTPN14, TMEM151A, P2RX1, DENND6B, FRS2, ARPC5L, RPL35, PGAM2,
COMTD1, TNFRSF14, PYCR3, CPT1B, SYT2, APLN, SLC27A5, GPATCH1, KIAA2013, HERPUD1, ZNF648, CLDN22, PKMYT1, KPNA6, DZIP1L, TADA3, SPATA17, TOP3B, PRKCG, PHKA2, SLC6A16, ASCL1, SH3BP2, FAM193A, EDF1,
FPGT-TNNI3K, ABCC10, NDRG2, ESRRG, LRRC23, GOLGA6A, GYS1, ZNF480, USP28, DGCR6L, SEC61G, ARAP2, GIPC1, RIPK1, PDHA1, CHMP7, SLCO5A1, TP53RK, CXCL14, SFXN3, DIS3L, CHST10, ZNF141, PADI3, TNNT1,
FAM167A, KATNA1, ZNF550, ZSWIM9, PAF1, BEX4, PRMT2, FCHSD2, TTC34, PKD2L1, MYBPC2, PSMG1, DOCK2, MON1A, IRGQ, ABHD11, RRP1B, TRIM59, OXR1, ANTKMT, PRAMEF10, FOXL2NB, FOXL2, SRRM4, SEMA4F,
FAM171A2, CHRM1, ANGPTL2, TLX2, CHDH, KIF14, ESF1, SMYD1, RAVER1, FGD4, PCP4L1, USP4, TAF11L2, SQSTM1, PARD3, ZNF570, ADGB, RREB1, ALK, KLHDC7A, XNDC1N, VDAC2, TWNK, NRAS, CDH12,
H2AZ2, SLC12A6, PCDHA6, MCAM, MECP2, COL5A1, CSTB, LRCH3, SEMA6B, MAN1A1, SHCBP1, STAU1, CTNNA3, ABLIM2, SYT5, GLYR1, STK40, MICB, CNGB1, CCL14, PHLDB3, VSIG1, VPS29, WNK4, MTCL2,
LINGO3, GRWD1, LY6D, KLF17, ASAP3, ISY1-RAB43, GFUS, TMEM234, RASA4, CLCNKB, CASTOR1, CPEB2, FMNL3, RPS6KA1, TESMIN, KCNQ3, MBOAT7, KDF1, ABHD6, HCAR3, GNPTAB, COPG2, CXCL1, UBXN6, RBPMS2,
ENG, DHX9, SEC14L2, FKBP6, CREB3L4, ZNF180, THAP8, WDR62, GZF1, SLC39A4, SDR42E2, ASB6, PAIP1, ZNF703, EIF3M, IFNAR2-IL10RB, PYY, NAGS, GPR157, CLEC17A, GZMM, SLC16A7, BRIX1, DOCK5, FTCDNL1,
TNFRSF18, LMBR1, WEE1, GEMIN5, ANAPC4, ARHGEF35, SSC4D, STAG2, GOLGA8Q, PUS1, SPICP3, TET3, URM1, SLIT3, TALDO1, CYP2W1, XAGE1A, KCNS2, EIF4B, GPR179, SPIN2B, RHBDL2, MRPL40, ADM, SLC9C1,
NUP50, VASH2, MCRIP1, MBD4, DGKQ, IDUA, ZNF197, MIXL1, ZFAND2A, HMGA2, HOXB2, TSNAXIP1, RANBP10, ATP6V1E1, KRTAP6-1, DHX37, PPA1, USP32, DGKD, TRIM3, PSMD8, TMEM203, NDOR1, PIP4K2C, TMEM190,
IGLL5, RGS12, FXYD4, METAP1, IL2RB, RASAL3, NHERF1, PGAP3, UAP1, NCBP2, FN3KRP, RRAS2, RIMBP2, DMPK, TELO2, RBM15, IP6K2, SYNE3, PTPRA, HERC5, KRT9, FAM90A23, FAM90A7, FAM90A12, FAM90A11,
FAM90A22, VPS13C, TMIE, TMEM119, ZNF829, ZNF568, RNF17, USP48, DPF1, REXO2, LRCOL1, MSL2, SAMD12, TLCD2, KCNK13, MSANTD2, HMGN3, SIM2, COX5A, CENPP, TCTA, TPSD1, PDS5A, PSMC4, PALS2,
BAALC, CELF6, KIF18B, RALGDS, KCNK4, ITGB2, ARHGAP30, VPS9D1, PTPN6, COLEC11, CDA, CCDC9B, CDKN3, DPAGT1, VMO1, IRX4, VTCN1, FBXL16, DDX39A, NTN5, ADAMTSL2, DNAAF5, DVL2, ADAM8, GBX1,
DYNLT1, NOMO2, DDN, ARHGEF16, WRAP73, HECTD4, JMJD4, MSMO1, TPTE, RIPK4, ELL3, SPPL2A, MIF4GD, CLPX, GNS, GUCA1ANB-GUCA1A, NDEL1, CEMIP, SLC22A11, SNPH, EFNB1, ALS2CL, DEXI, TMEM62, RASGEF1C,
REXO1, CDK9, ABI3, GNGT2, UGGT1, PTGER1, NMT1, PAEP, IQGAP3, DYNC1LI2, HNRNPA0, GRID2, NLRP4, GPCPD1, HAUS5, KCTD1, AKAP14, MAP1LC3B, GALK1, ERAP1, ERI3, CCT7, LAMA4, DENND11, CTAG1A,
SHMT1, CNRIP1, LNPK, HSD17B4, LOC390937, MAFG, IZUMO4, NUDT3, SPATA2, PANO1, STAT2, MAGEA9, SDR16C5, FAM124A, EP400, FN1, GPT, FBF1, USP3, THRB, MAF, DNAI1, PPP1R1A, SAP30L, RIMS1,
EIF5A2, TRMT44, KRT74, ANKRD36, EDN2, SLC24A3, MSX1, BLOC1S2, ARID1A, ZNF70, CALM2, CHLSN, SLC6A4, POU4F2, CHRNA3, MCMBP, PRDX5, ZBTB24, HOXC10, LRRN2, RHBDL3, PHF10, RAB13, QSOX1, LRSAM1,
MYCL, RADIL, LAMP1, FAAP20, SAP25, ETF1, ADCY6, WIPI2, CCNT2, SLC44A3, CAPRIN1, B4GALNT3, TIRAP, RNF123, PRG2, OXT, KIF3C, WFIKKN1, SNX15, LRATD2, LGI2, PIGU, HIBCH, SMARCC1, DAGLA,
PIANP, DGAT1, HDDC3, NUTM2F, LOC102724560, TBX6, USP33, AIRE, OSBP, TUBB8B, PPP1R15A, EEF1A2, ZMAT4, CDK5, POU3F3, NSUN5, H2AB1, VCPIP1, CDC42BPA, MAGIX, PPP5C, GOLGA3, FBXL3, ALDH2, KLF6,
FAM246A, POLR1A, SCAMP4, MAFK, AP4M1, XK, RSRC1, CDKN2A, JRK, RD3, SLC7A10, KRT76, SOAT1, RGS19, OPRL1, NT5C, TSTD1, CKAP5, PATE1, IGSF11, TEX55, PRNP, CALML4, FBXL22, ZNF232,
MSRB1, SLC38A10, SKA1, LARP1, MRGPRG, DIRAS1, SLC35G3, PPTC7, ZNF296, PSMD6, PSTPIP1, BHLHA9, EML1, AURKAIP1, MS4A8, SLC39A11, CACNA1S, CT47C1, CFAP57, MAPK8IP1, INTS14, PHLDA3, PANK2, NEK6, LOC102724652,
HOXB8, RNF6, MED16, KLC3, DNAJC21, KANSL2, TMEM41B, VSIG2, SNN, MYH7B, AMIGO2, MPP2, RAB30, RBM42, SAE1, KRTAP9-2, TMEM184A, ETV2, CD5, PRPF38B, BEND2, NMRK2, TRIP12, PIM2, ETFDH,
RLN1, RLN2, SMTNL1, SLC12A7, VSX2, HNRNPA1, CBX5, C2CD4D, BLTP2, AP1B1, EDIL3, TRIM64B, DGKI, SH3BP5, CFAP157, HHIPL2, SLC19A2, NHEJ1, SAP30BP, POC1B-GALNT4, NCOA7, OXLD1, MYOZ3, DLGAP1, SLC25A30,
RSPH14, SEMA4D, RFX5, ANP32B, SLC13A5, CYP2R1, KDM6A, OR2V1, CAPN12, TRPC1, CYP2A7, ACKR1, CRNN, LYSMD2, TMOD2, ZNF385C, P2RY8, PI16, GSDMB, NRP1, MYL6B, TNFRSF13B, GABRA3, POLR2D, USP45,
MEGF9, ANKRD22, ABHD16B, AP1G2, ZNF649, ANKRD65, MKS1, NISCH, NCSTN, COPA, SALL2, GPR17, DBX2, BGN, NAB2, COL15A1, DAXX, RARA, UBAP2, FUT2, TRAF3, NME7, BLZF1, ANKK1, ACSM2A,
GDA, KRT13, CR1L, ADD2, SOD2, CLDN2, IGFL1, KRT18, FLT1, SETD2, SLC7A14, ZNF667, QSOX2, DCT, GPBP1, UQCRFS1, MUC5B, ELP5, CABLES2, SAMD11, XPR1, SUPT4H1, HNF1A, KRTAP9-3, LRRC17,
UPK1B, KIF3A, MPEG1, GSTA4, WFDC12, VWDE, FBXO10, EXOSC6, UACA, CIITA, SLC12A3, MGST3, HPR, ATP5MC1, INS-IGF2, INS, JAK3, RPP14, HTD2, POP5, EXOSC7, BICDL2, VEGFB, TRPC5, SGMS2,
FN3K, CYB5R1, YBX2, ZNF425, ZNF398, PCDH17, HSPA8, SPPL3, TSPY2, EHD1, MAD2L1, CORO1B, NAP1L2, NFU1, PLBD2, ZNF34, MTA3, P2RX2, AGBL5, SMARCB1, ZMAT1, SH2B2, EIF3CL, EIF3F, STK26,
TEC, GSR, UBE2G1, MS4A6A, PFN3, SPIDR, LAMP2, SLC39A2, TRIM27, IGFLR1, NPM1, NAXE, NUDT7, IP6K3, SPTB, ACVR2A, TEKT1, STEAP3, SLC26A9, DDX54, CCDC154, DRD1, STK32C, MAGOHB, ELOB,
SPINT1, NPM3, HES6, FZD8, FAM117B, ZNF846, PRDX1, NUDCD3, SPSB1, PLXNA2, CSRNP2, PLTP, VSIG10L, CADM1, CYTH4, CNFN, UQCRB, RUMY4, GOLGA2, PLA2G4D, CCDC159, FOXN1, SYNPO, CTTNBP2NL, CAMKK1,
MED11, TMEM121, SHLD2, TRAPPC3, ENTHD1, TBC1D9, RAB1B, DAGLB, KIAA0753, TXNDC17, AOC2, FKBP2, RAB7B, ZBTB25, FAM171A1, LHX1, RAB22A, TNS4, LARGE1, KLK12, PIP5K1C, WNK2, TSPAN6, KRTAP9-1, ZNF433,
LRPPRC, ZNF746, PRTFDC1, MT1G, FOXP1, FAM8A1, CCDC167, GRIN2B, DENND2C, MRGPRE, ZNF625, TMEM89, NOL6, ENO1, HERC2, NTPCR, ADM5, LAMTOR1, P3H1, BRIP1, AMIGO3, EIF3J, RRAGB, PRLH, GPC3,
SNF8, BBS12, CLEC20A, MEF2D, SORT1, IGFN1, TCN2, PES1, SERAC1, NINJ1, SGO2, LKAAEAR1, SAA2, PTPN7, ZNF799, ARHGAP12, POM121L12, OTULIN-DT, NANOGNB, KRTAP10-12, ERLIN1, TNFRSF19, RNF222, SLC6A19, SLC5A7,
NXF2B, ITPR1, YIPF2, TIMM29, AGPAT1, GPR153, DUSP9, CLDN19, ALG10B, PPDPF, FRG1, PXDNL, CEP19, BNC1, SLC12A9, GRSF1, ZBTB6, SOAT2, CSTF1, KLHDC8A, PIPOX, KREMEN1, SCAP, RBPJL, MCHR2

Gene set: ZNF449
zinc finger protein 449. This gene encodes a nuclear protein that likely functions as a transcription factor. The protein includes an N-terminal SCAN domain, and seven C2H2-type zinc finger motifs. [provided by RefSeq, May 2010] (NCBI Entrez Gene Database, 203523)
Link: https://ncbi.nlm.nih.gov/gene/203523
